Organism: Homo sapiens
Source: TransmiR v3, literature

Activated microRNAs (1):
- hsa-mir-944: PMID 26202967

Repressed microRNAs (1):
- hsa-mir-23a: AC16, ChIP, Luciferase reporter assay; PMID 37191968

Transcription factor: TFAP2C (transcription factor AP-2 gamma)
